Candida Chitin synthase 3 (Candi CHS3)
Therapeutic Target Database, clinical trial target

Gene: Candi CHS3
Synonyms: ClassIV chitin synthase3; ChitinUDP acetylglucosaminyl transferase 3; Chitin synthase 3; CHS3
Class: Hexosyltransferase
EC number: EC 2.4.1.16
Function: Formation and repair ofthe disk-shaped septum in yeast and the cross walls of the hyphal phase.

Drugs by highest clinical status
Phase 1/2: Nikkomycin Z (modulator)
